phenylalanine 4-monooxygenase activity
Pseudomonas aeruginosa PAO1, Gene Ontology annotations

Catalysis of the reaction: L-phenylalanine + tetrahydrobiopterin + O2 = L-tyrosine + 4-alpha-hydroxytetrahydrobiopterin.

Identifier: GO:0004505
Synonyms: phenylalanine hydroxylase activity
Parent terms: is a oxidoreductase activity, acting on paired donors, with incorporation or reduction of molecular oxygen, reduced pteridine as one donor, and incorporation of one atom of oxygen
Aspect: molecular function
Evidence codes: IEA electronic annotation

Genes annotated directly (1):
- phhA (phenylalanine 4-monooxygenase): enables, IEA
